# protein transmembrane transporter activity (GO:0008320)

Organism: Drosophila melanogaster
Source: FlyEnrichr library GO Molecular Function 2018
Set type: genes annotated to a Gene Ontology molecular function

Genes (21):
CG11779 CG1724 CG31229 mge Sec61alpha Sec61beta Tim13 Tim17a1 Tim17a2 Tim17b1 Tim17b2 Tim8 Tim9a Tim9b Tom20 Tom40 Tom7 Tom70 tomboy20 tomboy40 Ttc1
